Organism: Homo sapiens
Source: miEAA, miRPathDB GO Biological process mature

microRNAs (3):
hsa-miR-378a-3p hsa-miR-451a hsa-miR-4638-3p

microRNA set: excitatory postsynaptic potential
